# trunk musculature

Organism: Danio rerio
Source: ZFIN single-gene phenotypes, by affected structure or process
Aspect: zebrafish anatomy

Muscle system in the trunk.

Genes whose perturbation gives this phenotype (88):
- parvb (parvin, beta): (skeletal muscle cell retracted) WT + MO1-parvb ZDB-PUB-080429-10
- gja2 (gap junction protein, alpha 2): (slow muscle cell decreased contractility) WT + MO1-gja2 ZDB-PUB-111122-6; (decreased contractility) gja2<mi264/mi264> ZDB-PUB-111122-6
- lmod3 (leiomodin 3 (fetal)): (skeletal muscle contraction decreased magnitude) lmod3<sa13018/sa13018> (TU) ZDB-PUB-220212-10; (decreased functionality) AB + MO1-lmod3 + MO2-lmod3 ZDB-PUB-140925-3
- hwa (huluwa): (anterior region decreased amount) hwa<tsu01sm> ZDB-PUB-181127-52
- meox1 (mesenchyme homeobox 1): (muscle hypoplastic) meox1<tm26/tm26> ZDB-PUB-140815-6; (muscle hypoplastic) meox1<tm26/tm26>; y1Tg ZDB-PUB-140815-6; (muscle hypoplastic) meox1<tm26/tm26>; zf13Tg ZDB-PUB-140815-6
- sky: (quality) sky<ts254/ts254> ZDB-PUB-060503-2
- glrbb (glycine receptor, beta b): (contractility) glrbb<ta86d/ta86d> ZDB-PUB-970210-34; (contractility) glrbb<tw38f/tw38f> ZDB-PUB-970210-34; (contractility) glrbb<tu230/tu230> ZDB-PUB-970210-34; 4 more
- dbt (dihydrolipoamide branched chain transacylase E2): (contractility) dbt<ti274/ti274> ZDB-PUB-970210-34
- kars1 (lysyl-tRNA synthetase 1): (muscle cell morphology) kars1<omf1/omf1> (NHGRI-1) ZDB-PUB-210629-14
- ham: (quality) ham<to16/to16> ZDB-PUB-060503-2
- dnm2b (dynamin 2b): (myofibril decreased size) AB + MO1-dnm2b ZDB-PUB-130308-23
- chrna1 (cholinergic receptor nicotinic alpha 1 subunit): (quality) chrna1<dtbn12/dtbn12> ZDB-PUB-060503-2
- pomca (proopiomelanocortin a): (increased amount) pomca<ihb409/ihb409> ZDB-PUB-190627-11; (increased amount) pomca<ihb408/ihb408> ZDB-PUB-190627-11
- slp: (quality) slp<tq235c/tq235c> ZDB-PUB-060503-2
- plod3 (procollagen-lysine, 2-oxoglutarate 5-dioxygenase 3): (contractility) plod3<tz290/tz290> ZDB-PUB-970210-34; (contractility) plod3<tv205a/tv205a> ZDB-PUB-970210-34; (contractility) plod3<ts286/ts286> ZDB-PUB-970210-34
- dmd (dystrophin): (sarcolemma disorganized) dmd<ta222a/ta222a> ZDB-PUB-220325-8; (absent) dmd<ta222a/ta222a> ZDB-PUB-201020-22; (sarcomere increased diameter) dmd<ta222a/ta222a> ZDB-PUB-161025-21; 33 more
- trim33 (tripartite motif containing 33): (quality) trim33<tc239b/tc239b> ZDB-PUB-060503-2; (morphology) trim33<tu244b/tu244b> ZDB-PUB-970210-21; (morphology) trim33<tz276/tz276> ZDB-PUB-970210-21; 10 more
- yap1 (Yes1 associated transcriptional regulator): (striated muscle cell decreased amount) mw50Tg + MO1-yap1 + MO4-tp53 ZDB-PUB-140513-490
- unm_tj254: (quality) unm_tj254<tj254> ZDB-PUB-060503-2
- ryr1b (ryanodine receptor 1b (skeletal)): (fast muscle cell decreased contractility) WT + MO4-ryr1b ZDB-PUB-111122-6
- tbx6 (T-box transcription factor 6): (decreased volume) tbx6<sa38869/sa38869> ZDB-PUB-201002-172; (lesioned) tbx6<sa38869/sa38869> ZDB-PUB-201002-172; (morphology) tbx6<sa38869/sa38869> ZDB-PUB-201002-172
- sne: (quality) sne<tt253/tt253> ZDB-PUB-060503-2
- notch1a (notch receptor 1a): (quality) notch1a<p48egcq> ZDB-PUB-060503-2; (quality) notch1a<p76emcf> ZDB-PUB-060503-2
- snap29 (synaptosome associated protein 29): (muscle cell decondensed) snap29<sa13359/sa13359> ZDB-PUB-190206-10; (skeletal muscle myofibril increased length) snap29<sa13359/sa13359> ZDB-PUB-190206-10; (motor neuron branchiness) rw0Tg + MO1-snap29 ZDB-PUB-190206-10; 2 more
- unm_tb222c: (quality) unm_tb222c<tb222c> ZDB-PUB-060503-2
- exosc9 (exosome component 9): (skeletal muscle cell sparse) rw0Tg + MO1-exosc9 ZDB-PUB-180508-10; (skeletal muscle cell irregular spatial pattern) rw0Tg + MO1-exosc9 ZDB-PUB-180508-10; (neuromuscular junction malformed) rw0Tg + MO1-exosc9 ZDB-PUB-180508-10; 3 more
- unm_m195: (quality) unm_m195<m195> (AB) ZDB-PUB-060503-2
- pdlim7 (PDZ and LIM domain 7): (morphology) WT + MO4-pdlim7 ZDB-PUB-091120-30; (morphology) WT + MO3-pdlim7 ZDB-PUB-091120-30
- mtm1 (myotubularin 1): (decreased size) WT + MO1-mtm1 ZDB-PUB-090217-12
- pafah1b1b (platelet-activating factor acetylhydrolase 1b, regulatory subunit 1b): (disorganized) WT + MO1-pafah1b1b ZDB-PUB-090807-21
- mah: (quality) mah<tm127b> ZDB-PUB-060503-2
- rapsn (receptor-associated protein of the synapse, 43kD): (quality) rapsn<tm335/tm335> ZDB-PUB-060503-2; (quality) rapsn<tq265/tq265> ZDB-PUB-060503-2; (quality) rapsn<th26/th26> ZDB-PUB-060503-2
- ambra1b (autophagy and beclin 1 regulator 1b): (muscle cell disorganized) AB + MO1-ambra1b ZDB-PUB-140613-2
- unm_te252: (quality) unm_te252<te252> ZDB-PUB-060503-2
- hem: (quality) hem<tt286b> ZDB-PUB-060503-2; (quality) hem<tt227b> ZDB-PUB-060503-2
- hnrnpl2 (heterogeneous nuclear ribonucleoprotein L2): (dorsal region disorganized) AB + MO2-hnrnpl2 ZDB-PUB-210303-8; (dorsal region disorganized) AB + MO1-hnrnpl2 ZDB-PUB-210303-8
- hel: (disorganized) hel<tg287/tg287> ZDB-PUB-140224-11
- ache (acetylcholinesterase (Yt blood group)): (nuclear envelope vacuolated) ache<sb55/sb55> ZDB-PUB-020107-3; (nuclear envelope shape) ache<sb55/sb55> ZDB-PUB-020107-3; (myofibril disorganized) ache<sb55/sb55> ZDB-PUB-020107-3; 7 more
- tur: (quality) tur<tm314/tm314> ZDB-PUB-060503-2; (quality) tur<th271/th271> ZDB-PUB-060503-2; (quality) tur<te305/te305> ZDB-PUB-060503-2; 17 more
- unm_tm271b: (quality) unm_tm271b<tm271b> ZDB-PUB-060503-2
- fub: (quality) fub<b153> (AB) ZDB-PUB-060503-2; (quality) fub<b45/b45> (AB) ZDB-PUB-060503-2; (quality) fub<tu44a/tu44a> ZDB-PUB-060503-2; 2 more
- unm_tt254b: (quality) unm_tt254b<tt254b> ZDB-PUB-060503-2
- dnm2a (dynamin 2a): (myofibril decreased size) AB + MO2-dnm2a ZDB-PUB-130308-23
- unm_p32cqeg: (quality) unm_p32cqeg<p32cqeg> ZDB-PUB-060503-2
- buf: (quality) buf<th234/th234> ZDB-PUB-060503-2; (quality) buf<ts215/ts215> ZDB-PUB-060503-2; (quality) buf<ti209/ti209> ZDB-PUB-060503-2; 2 more
- lama2 (laminin subunit alpha 2): (quality) lama2<teg15a> ZDB-PUB-060503-2; (degenerate) lama2<teg15a/teg15a> ZDB-PUB-170228-1; (quality) lama2<tk209> ZDB-PUB-060503-2
- mylpfa (myosin light chain, phosphorylatable, fast skeletal muscle a): (decreased contractility) mylpfa<oz30/oz30> (AB) ZDB-PUB-200728-9
- cct5 (chaperonin containing TCP1, subunit 5 (epsilon)): (quality) cct5<tf212b> ZDB-PUB-060503-2
- ambra1a (autophagy and beclin 1 regulator 1a): (muscle cell disorganized) AB + MO1-ambra1a ZDB-PUB-140613-2
- pol: (contractility) pol<ty124d/ty124d> ZDB-PUB-970210-34
- ruz: (quality) ruz<tk258/tk258> ZDB-PUB-060503-2
- srebf1 (sterol regulatory element binding transcription factor 1): (11,12-Epoxyeicosatrienoic acid increased amount) srebf1<biu101/+> (AB) ZDB-PUB-201020-51; (11,12-Epoxyeicosatrienoic acid increased amount) srebf1<biu101/biu101> (AB) ZDB-PUB-201020-51
- unm_p37caed: (quality) unm_p37caed<p37caed> ZDB-PUB-060503-2
- smyd1b (SET and MYND domain containing 1b): (increased amount) smyd1b<sa15678/sa15678> ZDB-PUB-210508-1; (increased distribution) smyd1b<sa15678/sa15678> ZDB-PUB-210508-1
- ctsd (cathepsin D): (muscle cell disorganized) WT + MO1-ctsd ZDB-PUB-130322-33; (muscle morphology) WT + MO1-ctsd ZDB-PUB-130322-33
- popdc1 (popeye domain cAMP effector 1): (pathological) popdc1<icl1/icl1> (AB) ZDB-PUB-151208-1; (plasma membrane decreased amount) popdc1<icl1/icl1> (AB) ZDB-PUB-151208-1; (cytoplasmic vesicle increased amount) popdc1<icl1/icl1> (AB) ZDB-PUB-151208-1
- capza1b (capping actin protein of muscle Z-line subunit alpha 1b): (skeletal muscle contraction decreased magnitude) capza1b<pc56/pc56> (TU) ZDB-PUB-220212-10
- unm_tg248c: (quality) unm_tg248c<tg248c> ZDB-PUB-060503-2
- unm_p17cfem: (quality) unm_p17cfem<p17cfem> ZDB-PUB-060503-2
- fapz: (quality) fapz<tc222/tc222> ZDB-PUB-060503-2; (quality) fapz<ta218/ta218> ZDB-PUB-060503-2
- atp2a1 (ATPase sarcoplasmic/endoplasmic reticulum Ca2+ transporting 1): (quality) atp2a1<tp72x/tp72x> ZDB-PUB-060503-2; (contractility) atp2a1<tm286/tm286> ZDB-PUB-970210-34; (contractility) atp2a1<ty20/ty20> ZDB-PUB-970210-34; 11 more
- disp1 (dispatched RND transporter family member 1): (quality) disp1<p71cfem> ZDB-PUB-060503-2
- cert1a (ceramide transporter 1a): (disorganized) WT + MO1-cert1a ZDB-PUB-080422-17
- psm7: (atrophied) psm7<zf123/zf123> (AB) ZDB-PUB-080826-21
- chata (choline O-acetyltransferase a): (contractility) chata<tf247/tf247> ZDB-PUB-970210-34
- pes1 (pescadillo ribosomal biogenesis factor 1): (degenerate) pes<hi2Tg/hi2Tg> ZDB-PUB-970207-3
- dus: (quality) dus<tq250/tq250> ZDB-PUB-060503-2
- lamb2 (laminin subunit beta 2): (quality) lamb2<tm272a/tm272a> ZDB-PUB-060503-2
- unm_ta222b: (contractility) unm_ta222b<ta222b/ta222b> ZDB-PUB-970210-34
- exp: (contractility) exp<tu12/tu12> ZDB-PUB-970210-34
- dag1 (dystroglycan 1): (dystrophic) dag1<hu3072/hu3072> ZDB-PUB-100504-24; (skeletal muscle cell retracted) WT + MO1-dag1 ZDB-PUB-080429-10
- hspg2 (heparan sulfate proteoglycan 2): (dystrophic) WT + MO3-hspg2 ZDB-PUB-080429-1; (myofibril misaligned with trunk musculature myofibril) WT + MO3-hspg2 ZDB-PUB-080429-1; (striated muscle thin filament decreased amount) WT + MO3-hspg2 ZDB-PUB-080429-1; 8 more
- hsp90aa1.1 (heat shock protein 90 alpha family class A member 1, tandem duplicate 1): (refractivity) hsp90aa1.1<tm201/tm201> ZDB-PUB-970210-34; (quality) hsp90aa1.1<tm201/tm201> ZDB-PUB-060503-2; (disorganized) WT + MO2-hsp90aa1.1 ZDB-PUB-070629-29; 1 more
- cdh2 (cadherin 2, type 1, N-cadherin (neuronal)): (quality) cdh2<p79emcf/p79emcf> ZDB-PUB-060503-2
- unc45b (unc-45 myosin chaperone B): (structure) AB + MO1-unc45b ZDB-PUB-061229-29; (disorganized) unc45b<sb60/sb60> ZDB-PUB-140224-11; (disorganized) unc45b<sb60/sb60> ZDB-PUB-070629-29; 1 more
- itga7 (integrin subunit alpha 7): (actin filament disorganized) itga7<mai18/mai18> ZDB-PUB-220325-8; (sarcomere disorganized) itga7<mai18/mai18> ZDB-PUB-220325-8
- unm_tu254: (quality) unm_tu254<tu254> ZDB-PUB-060503-2
- f11r.1 (F11 receptor, tandem duplicate 1): (quality) jam<tr254a/tr254a> ZDB-PUB-060503-2
- ilk (integrin linked kinase): (skeletal muscle cell retracted) ilk<hu801/hu801> ZDB-PUB-080429-10; (skeletal muscle cell retracted) WT + MO2-ilk ZDB-PUB-080429-10
- unm_tg415: (quality) unm_tg415<tg415> ZDB-PUB-060503-2
- six1b (SIX homeobox 1b): (refractivity) AB + MO4-six1b ZDB-PUB-080922-1; (refractivity) AB + MO5-six1b ZDB-PUB-080922-1
- tpcn1 (two pore segment channel 1): (calcium-mediated signaling decreased process quality) hkz100Tg/hkz100Tg + MO2-tpcn1 + MO4-tp53 ZDB-PUB-220409-10; (calcium-mediated signaling decreased process quality) hkz100Tg/hkz100Tg + MO1-tpcn1 + MO4-tp53 ZDB-PUB-220409-10
- prrc1 (proline-rich coiled-coil 1): (disorganized) nksagm011dGt + MO1-prrc1 ZDB-PUB-080326-20
- myo18b (myosin XVIIIB): (fast muscle cell morphology) myo18b<to27c/to27c> (AB) ZDB-PUB-161124-8
- gne (glucosamine (UDP-N-acetyl)-2-epimerase/N-acetylmannosamine kinase): (fast muscle cell spatial pattern) gne<rm4/rm4> ZDB-PUB-221115-3; (skeletal muscle myofibril disorganized) gne<rm4/rm4> ZDB-PUB-221115-3; (slow muscle cell spatial pattern) gne<rm4/rm4> ZDB-PUB-221115-3; 1 more
- unm_p20caed: (quality) unm_p20caed<p20caed> ZDB-PUB-060503-2
- popdc2 (popeye domain cAMP effector 2): (disorganized) WT + MO1-popdc2 ZDB-PUB-120202-12
- unm_p32cree: (quality) unm_p32cree<p32cree> ZDB-PUB-060503-2

Further genes annotated to more specific terms (194):
aclya acta1b actc1b adarb1a adss1 aldh1a2 apobec2a apobec2b appb arhgef28a asb11 ascc1 atcaya atoh8 b3galnt2 blzf1 bmp6 bmpr1ba borcs8 cacnb1 casr cav1 cct2 cct3 cct4
cct8 cd38 chac1 chchd10 chchd2 chodl chrd chrnd col15a1a col15a1b col22a1 col2a1a col6a1 col6a2 col6a4a col6a4b comp ctcf cxcl12a dcc ddx39ab desma dharma disc1 dld
dnajb6b dnm1a doc dok7b dpf3 dysf dzip1 elp3 esrra etfdh ext2 fars2 fer1l6 fkrp flii fut8a fxr1 gaa gars1 gli2a glra1 gmppb golgb1 gpc4 grb2b
greb1 gria2a grk3 grna hdac3 her7 hhatla hmgcra ik insm1a iqce itga6a itgb1b kif7 lama1 lama4 lamb1a lamc1 las1l ldb3a lmna lpin1a lurap1 mafba magoh
mecp2 med14 mef2aa mef2ca megf10 met mibp2 mir126a mob4 musk mymk myo18ab myof myog naa15a naa15b nop56 noto nova2 nphs1 nr3c1 nrxn2a ntn1a nup210 obscnb
orai1b padi2 phf8 pik3c3 pikfyve plekho1b plod2 plxna3 plxnb1a plxnb1b pomt1 popdc3 ppargc1a prdm1a ptger3 pxna pxnb qkia rb1cc1 rbm8a ripor2 ripply1 rnf213a rxylt1 scube2
scxa scxb selenon sema5a setb sh3pxd2b shha sil1 slw sml smn1 smo smyhc1 spns1 st8sia3 strn3 styxl2 sufu sulf1 synpo2lb tango2 tardbpa tardbpb tars2 tbcd
tbx4 tbxta tcap tcf15 tcp1 tgfbi thsd7aa tmod4 tp53 tpcn2 tpm3 trip4 ttn.1 unm_tu238 uox vangl2 vcp washc4 wdr11

Identifier: ZFA:0000473
Synonyms: body musculature
Parent terms: is a musculature system
Child terms with annotated genes: hypaxialis (3); myotome (233); abdominal musculature (1); pericardial muscle (1)
